# Tumor-infiltrating B cell, Breast, Breast Cancer

Organism: Homo sapiens
Source: CellMarker 2.0
Tissue: Breast
Condition: Breast Cancer

Marker genes (1):
- MS4A1 (membrane spanning 4-domains A1): reported as CD20; experiment (PMID 31408436)

Papers: Tumor infiltrating B-cells signal functional humoral immune responses in breast cancer. JCI insight 2019 (PMID 31408436)
